# regulation of calcineurin-NFAT signaling cascade

Organism: Homo sapiens
Source: miEAA, miRPathDB GO Biological process mature

microRNAs (5):
hsa-miR-744-5p, hsa-miR-187-3p, hsa-miR-125b-5p, hsa-miR-143-3p, hsa-miR-125a-5p
